Organism: Sus scrofa
Source: Gene Ontology annotations
Aspect: biological process
Evidence codes: IEA electronic annotation

Genes annotated directly (2):
- NRP1 (neuropilin 1): involved in, IEA
- NRP2 (neuropilin 2): involved in, IEA

GO term: facioacoustic ganglion development
The process whose specific outcome is the progression of an acoustico-facial VII-VIII ganglion complex over time, from its formation to the mature structure.
Identifier: GO:1903375
Synonyms: acoustico-facial VII-VIII ganglion complex development; acousticofacial ganglion development; facio-acoustic ganglion complex VII-VIII development; facio-acoustic ganglion development; facio-acoustic VII-VIII ganglion complex development
Parent terms: is a cranial ganglion development
